Gene set: histone modification (GO:0016570)
Species: Caenorhabditis elegans
Database: WormEnrichr library GO Biological Process 2018
Set type: genes annotated to a Gene Ontology biological process

Genes (28):
- mes-3 (Polycomb protein mes-3)
- hda-1 (Histone deacetylase 1)
- ubc-12 (NEDD8-conjugating enzyme ubc-12)
- mes-2 (Histone-lysine N-methyltransferase mes-2)
- F40F4.7 (N-terminal methionine N(alpha)-acetyltransferase NatE)
- cec-7 (Chromo domain-containing protein)
- sumv-2 (Protein sumv-2)
- ruvb-2 (RuvB-like 2)
- bir-1 (Chromosomal passenger complex protein bir-1)
- ZK1127.3 (EAF7 family protein)
- F54E7.9 (N-terminal methionine N(alpha)-acetyltransferase NatE)
- hda-2 (Putative histone deacetylase 2)
- prmt-1 (Protein arginine N-methyltransferase 1)
- F10E7.11 (ELM2 domain-containing protein)
- ruvb-1 (RuvB-like 1)
- jmjd-2 (Lysine-specific demethylase 4)
- hda-3 (Histone deacetylase)
- hda-4 (Histone deacetylase 4)
- eya-1 (Protein phosphatase eya-1)
- mes-6 (Polycomb protein mes-6)
- cbp-1 (Protein cbp-1)
- T07F8.4 (ELM2 domain-containing protein)
- lin-40 (DIOX_N domain-containing protein;ELM2 domain-containing protein)
- hda-10 (Histone deacetylase domain-containing protein)
- ubc-1 (Ubiquitin-conjugating enzyme E2 1)
- mrg-1 (Mortality factor related protein 1)
- mes-4 (Histone-lysine N-methyltransferase mes-4)
- sin-3 (Paired amphipathic helix protein sin-3)
